Organism: Homo sapiens
Source: DSigDB
Evidence: ChEMBL activity

Targets (1):
- MAPT (microtubule associated protein tau): Potency 25118.9 nM

Compound: pantoprazole
